Phenotype: Livedo racemosa
Species: Homo sapiens
Database: Human Phenotype Ontology gene annotations
Description: Livedo racemosa describes a reddish-blue mottling of the skin in an irregular, reticular pattern. It differs from the more common livedo reticularis by its shape. Livedo racemosa consists of broken circular segments resulting in a seemingly larger pattern, as opposed to the fine, regular, complete network of livedo reticularis. Livedo racemosa results from permanent impairment of peripheral blood flow and, unlike livedo reticularis, it persists on warming.
Identifier: HP:0033260
Parent terms: is a Livedo

Genes with this phenotype in their diseases (2):
- NOTCH3 (notch receptor 3): autosomal recessive cerebral arteriopathy with subcortical infarcts and leukoencephalopathy 1 (OMIM:621295, 1/1)
- ADA2 (adenosine deaminase 2): deficiency of adenosine deaminase 2 (OMIM:615688, 11/15); Sneddon syndrome (OMIM:182410, 3/3); Sneddon syndrome (ORPHA:820, obligate)
